ZNF324
Homo sapiens, miEAA, miRTarBase mature

microRNAs (3):
hsa-miR-186-5p, hsa-miR-30a-5p, hsa-miR-423-3p
